Organism: Mus musculus
Source: Gene Ontology annotations
Aspect: molecular function
Evidence codes: IEA electronic annotation; ISO sequence orthology

Genes annotated directly (3):
- Dhrs4 (dehydrogenase/reductase 4): enables, IEA
- Dhrs7 (dehydrogenase/reductase 7): enables, IEA
- Hsd17b7 (hydroxysteroid (17-beta) dehydrogenase 7): enables, IEA

Genes annotated directly: enables, ISO (9):
- Akr1c12 (aldo-keto reductase family 1, member C12)
- Akr1c13 (aldo-keto reductase family 1, member C13)
- Akr1c14 (aldo-keto reductase family 1, member C14)
- Akr1c18 (aldo-keto reductase family 1, member C18)
- Akr1c19 (aldo-keto reductase family 1, member C19)
- Akr1c20 (aldo-keto reductase family 1, member C20)
- Akr1c21 (aldo-keto reductase family 1, member C21)
- Akr1c6 (aldo-keto reductase family 1, member C6)
- Akr1cl (aldo-keto reductase family 1, member C-like)

GO term: 3-alpha-hydroxysteroid 3-dehydrogenase [NAD(P)+] activity
Catalysis of the reaction: a 3alpha-hydroxysteroid + NAD(P)+ = a 3-oxosteroid + NAD(P)H + H+.
Identifier: GO:0140169
Parent terms: is a steroid dehydrogenase activity, acting on the CH-OH group of donors, NAD or NADP as acceptor
